1-(5-phosphoribosyl)-5-[(5-phosphoribosylamino)methylideneamino]imidazole-4-carboxamide isomerase activity
Candida albicans SC5314, Gene Ontology annotations

Catalysis of the reaction: 1-(5-phosphoribosyl)-5-[(5-phosphoribosylamino)methylideneamino]imidazole-4-carboxamide = 5-[(5-phospho-1-deoxy-D-ribulos-1-ylimino)methylamino]-1-(5-phospho-D-ribosyl)imidazole-4-carboxamide.

Identifier: GO:0003949
Parent terms: is a intramolecular oxidoreductase activity, interconverting aldoses and ketoses
Aspect: molecular function
Evidence codes: IBA biological aspect of ancestor

Genes annotated directly (1):
- CAALFM_C405640CA (1-(5-phosphoribosyl)-5- ((5-phosphoribosylamino)methylideneamino)imidazole-4-carboxamide isomerase): enables, IBA
